ZNF615 (zinc finger protein 615)
Homo sapiens, ChEA3 tissue library, hematopoietic

Content: genes co-expressed with the factor in samples of this tissue

Co-expressed genes (300):
RP11-249L21.4, RP4-533D7.3, CTD-2313N18.7, RPL12P31, RP11-136I14.3, RP11-363I22.3, TRAJ27, TRAJ28, AC007229.3, SPATA18, RP11-421N8.1, FAM170B, DDX11L8, PRR25, RP11-146D12.5, IFITM8P, RP11-1223D19.2, MTARC2, RP11-136G2.1, TRAV33, TMEM163, RPL5P23, RP11-831H9.11, SNX27, MRPS27,
CCL25, TUBAL3, BCAS2P2, PITPNA, C1QTNF3, RP11-350E12.5, ELOCP21, RNF122, AC018755.16, CHD5, RP11-798G7.4, ZNF850, MTMR1, RP11-995C19.2, BCKDHB, GRIK1, RNASEL, PPME1, FAM229B, RP11-321N4.5, MPI, SEPTIN1, KIAA1958, PMF1, SGPL1,
RP1-273G13.2, CCDC27, IRAG1, DDX47, METTL3, SKOR1, USF3, CRABP1, MED28P1, RPL9P18, CD40, ZNF491, RP11-281J9.1, LUZP6, MAPK6P3, MAPRE1P1, GNB4, BAAT, RPL3P6, PCDHGA7, TEKT5, PTGR1, VAV3, RP1-152L7.9, HMGB3P22,
MTPAP, DUSP28, STAMBP, RPSAP5, WDR3, RPL12P24, DCTN6, RP1-52D1.1, FER1L4, CTC-493P15.2, AC073065.3, NKAIN2, RP13-130D24.1, MALRD1, MEAK7, ABI2, EML1, CACNA1G, DDX11L9, PIGR, QRSL1P3, CTC-559E9.6, AP1G1, TMEM91, RPS3AP26,
RP13-198D9.4, ACP7, BOLA2P1, RPL7P29, CTD-2192J16.15, RPS3AP5, GRK7, APOC1P1, CA6, RP11-347C12.3, RP11-137P24.5, NPFFR1, RP11-15G8.1, HES2, HNRNPA1P64, IQANK1, SYP, KMT5AP1, LPGAT1, RP11-159F24.2, RP11-69L16.5, CHST6, KNSTRN, AC027612.1, EIF2A,
GTPBP2, ZNF99, RDM1, SMIM8, EEF1A1P11, RNF115, RPL7P6, MOGAT3, FFAR4, AC002075.4, RPL30P14, AC016142.1, AC104981.1, AL133335.1, ZC2HC1A, AVPI1, DNAJC12, RP11-390M11.1, C22orf15, ACTR3C, MAS1, SLC29A4, PDCD6IPP1, PIGL, ASAP2,
AC083899.1, TRIP4, RD3L, PLGLB1, YWHAQP5, RP11-574F21.3, EEF1A1P19, CHRDL1, XRRA1, NDUFA5P11, CELA2A, RP11-266L9.1, ADAMTS7P4, RPL13AP25, ADAM29, MTRF1, RP11-10G12.1, RP11-91P24.3, OR13I1P, CTC-543D15.1, PRELID3A, PLA2G4D, AC079250.1, ALDH8A1, EEF1A1P6,
ADGRG6, EEF1A1P13, RPL7P1, CA14, AC241377.1, GSG1, MLLT3, TBXA2R, RGS9, WDR83, TGFBR1, WDR93, RP11-355O1.7, ZNF624, AC010468.1, ARL2BPP2, ZNF462, PCGF1, INSC, NEIL2, BORCS8P1, EEF1A1P9, FLJ42102, ZNF684, RP11-462D18.2,
XKR4, GTF2IP11, AC026248.1, UBE2L4, MACROD2, TRPV1, ZPBP2, TMEM198B, PCDHGA8, KCNJ11, CTB-47B11.1, SH3YL1, MCMDC2, GGT6, RTL8B, HAUS6P1, NBPF2P, WTAP, ZNF19, KASH5, EGLN3, RP11-234A1.1, SAMD5, RPL15P3, AC009362.2,
ERN2, RPL7P23, POU3F4, PPP1R3F, AC007163.1, AC016629.7, RPSAP12, RP11-492D6.3, RP11-820K3.3, RP13-585F24.1, RP4-800G7.1, HDIP1, TP53BP1, USHBP1, LDHAL6CP, GLB1L3, RAB36, EEF1A1P16, RP11-529K1.3, HAMP, SLC5A1, CA5A, SSX7, RPL7P9, KCNK3,
C6, HRH4, KLB, MOBP, SCTR, TCEAL1, HAP1, EEF1A1P14, C21orf91, EPN3, RP11-162A23.5, CCDC144BP, AC007969.5, TACC2, RPL15, SCIN, OTUD6A, RP11-1112G13.3, SMARCE1P6, SPATA31G1, FBXO27, CKLF-CMTM1, NOG, RPL13AP20, CTB-159G17.3,
MAEL, EPHA10, RP11-444E17.6, RPL17P43, PCDHB13, CPT1C, BNIP3P28, FAM74A4, RP11-543P15.1, RP11-175B9.3, RP11-382D8.5, KPNA5, RPL12P12, MRPL48P1, EEF1B2P6, Z97634.3, TMEM191C, HIKESHI, ADAMTSL5, SULT2A1, PIGFP1, SUB1P3, TRMT10B, AC016712.1, RERG
